Organism: Homo sapiens
Source: ChEA3 tissue library, colon
Content: genes co-expressed with the factor in samples of this tissue

Co-expressed genes (300):
FBRSL1, RPS6KA4, NACC1, SLC52A2, NELFB, ZNF598, FARSA, REXO1, U2AF2, GSK3A, ANAPC2, SCRIB, OGFR, CSNK1G2, SLC19A1, NCLN, FZR1, BOP1, ARHGDIA, POLRMT, OGFOD3, ATAD3B, DVL1, ATAD3A, ZDHHC8,
CDC34, TBC1D10B, ERF, SSBP4, STRN4, MAP2K7, PPP6R1, DUS1L, MCRS1, MFSD12, GNB2, CD2BP2, UPF1, SNAPC4, SETD1A, FAAP100, TEDC1, TSEN54, PTBP1, ARHGAP39, HSF1, RAB35, TRIM28, BRAT1, PPP1R14B,
SARS2, DHX34, HGS, LRFN4, TSR3, CLPP, SCYL1, MAP2K3, CCDC124, FBXL19, MLLT1, RRP9, TACC3, RANGAP1, BAG6, INTS1, ZNF865, XAB2, NSUN5, CTDNEP1, SART1, CTU2, NELFA, SLC4A2, KHSRP,
SNRPB, DAZAP1, TOMM40, ATP13A1, PUF60, C1orf159, PTDSS2, IRF2BP1, CHTF8, STX10, DPP7, PYCR2, SYMPK, NOC2L, SRSF9, CDC42EP1, STK11, TCF3, ADPRS, TOMM6, TMEM259, TRAF4, LSM10, GPAA1, ARF5,
MBD3, PAXX, TRIM11, ACD, RING1, EMC8, HRAS, FPGS, SLC25A22, PERM1, SAMD1, PCNX3, SF1, PRR22, SLC39A3, UCN, SPOUT1, SLX9, LRFN1, MYPOP, PPP5C, CARM1, GTPBP3, MLF2, CDC37,
PSMD13, PSMD3, TSPAN17, SSNA1, TMED1, NRADDP, POLG, SLC66A2, SACK1H, PRELID1, EEFSEC, HNRNPA0, RFX1, RPL8, FBL, NCAPH2, RFNG, RP4-583P15.15, HDHD5, PTGES2, ZMYND19, TEKTIP1, AC112497.1, VPS4A, ARMC7,
ATXN7L3, EXOSC4, TRAF7, RNF208, NOC4L, GIT1, MOGS, CCDC137, TCF25, DPH2, SLC16A3, PTOV1, WDR5, SRRT, GMEB2, HES4, PHRF1, RBM10, MAFK, MTX1, TUBB4B, PRR12, PNKP, PRRC2A, UBE2S,
UBE2J2, EDC4, APRT, FAM89B, TSEN34, PIM3, TNFRSF18, MROH6, CNOT3, TMEM201, P2RY11, RNPS1, MRPL38, RNF40, ASIC3, SHISA8, PDF, WRAP73, TRAF2, CLUH, KIAA2013, MAP2K2, NR2C2AP, MAFG, SELENOO,
MVB12A, RNF31, RPS2P5, SLC25A28, RECQL4, FAU, GYS1, ATXN2L, MEN1, CAPN1, PKMYT1, ITPA, ECI1, VARS1, ELAVL1, DNAAF5, PYCR3, PLEKHN1, POLD1, NUBP2, PPRC1, SRM, AMDHD2, PYGO2, HMG20B,
CPSF1, BUD23, PTPA, ATXN7L2, GPS1, SMARCB1, FBXO41, GET3, NAPRT, GAS2L1, NOP2, AP3D1, TXNL4A, INTS5, CTB-50L17.10, SPINDOC, ZC3H18, UBE2O, FUS, SDF4, RAVER1, DAXX, RELA, DDX54, DXO,
THOC6, ARPC5L, DHX37, PGP, TMEM86B, TAF1C, NAT9, TREX2, THOP1, ATP6V0B, ADGRL1, BCKDK, POLR3H, DGKZ, MRPS34, EEF1D, CCDC85B, UBE2M, TMEM203, RUVBL2, BTBD2, INTS11, POMGNT2, AURKAIP1, ERI3,
CENPB, KLHL17, KMT2B, USP5, MRPL20, C1orf35, TADA3, SLC25A39, ALYREF, MAP3K11, VPS37C, EMC10, ZNF524, HIRA, NAA10, NKX2-8, PRR14, PABPC4, CDT1, PPP4C, BCL9L, YRDC, INPP5E, ENTR1, RBM14

Transcription factor: KLF16 (KLF transcription factor 16)
